regulation of abscisic acid-activated signaling pathway
Gallus gallus, Gene Ontology annotations

Any process that modulates the frequency, rate or extent of abscisic acid (ABA) signaling.

Identifier: GO:0009787
Synonyms: regulation of abscisic acid mediated signalling
Parent terms: is a regulation of signal transduction; is a regulation of cellular response to alcohol
Regulates: regulates abscisic acid-activated signaling pathway
Child terms with annotated genes: positive regulation of abscisic acid-activated signaling pathway (1)
Aspect: biological process
Evidence codes: IBA biological aspect of ancestor

Genes annotated directly (1):
- LANCL2 (LanC like 2): involved in, IBA
